protein farnesylation
Homo sapiens, Gene Ontology annotations

The covalent attachment of a farnesyl group to a protein.

Identifier: GO:0018343
Synonyms: protein amino acid farnesylation
Parent terms: is a protein prenylation
Aspect: biological process
Evidence codes: IDA direct assay; TAS traceable author statement

Genes annotated directly (3):
- AIPL1 (AIP like 1 HSP90 co-chaperone): acts upstream of or within, IDA PMID:14555765
- FNTB (farnesyltransferase, CAAX box, subunit beta): involved in, IDA PMID:16893176
- FNTA (farnesyltransferase, CAAX box, subunit alpha): involved in, IDA PMID:16893176; TAS PMID:8494894
